Relations of Homo sapiens SLC25A28 in curated interaction databases, through Pathway Commons

SLC25A28 interacts with ALDH1B1 (IntAct/BioGRID) [PMID 30833792]; ATP1A1 (IntAct/BioGRID) [PMID 30833792]; ATP1B3 (IntAct/BioGRID) [PMID 30833792]; ATP6V1H (IntAct/BioGRID) [PMID 30833792]; BDKRB1 (IntAct/BioGRID) [PMID 28298427]; CIP2A (IntAct/BioGRID) [PMID 30833792]; CLPB (IntAct/BioGRID) [PMID 30833792]; COG5 (IntAct/BioGRID) [PMID 30833792]; CRYAA (BioGRID) [PMID 24453475]; DNAJB6 (IntAct/BioGRID) [PMID 30833792]; DPM1 (IntAct/BioGRID) [PMID 30833792]; ETFA (BioGRID) [PMID 30833792]; FARSA (IntAct/BioGRID) [PMID 30833792]; GCDH (IntAct/BioGRID) [PMID 30833792]; GPR12 (BioGRID) [PMID 33961781]; GPR182 (BioGRID) [PMID 33961781]; HAX1 (IntAct/BioGRID) [PMID 30833792]; HSPD1 (IntAct/BioGRID) [PMID 30833792]; LIPT1 (IntAct/BioGRID) [PMID 30833792]; MAGED1 (IntAct/BioGRID) [PMID 30833792]; MMS19 (IntAct/BioGRID) [PMID 30833792]; PBXIP1 (IntAct/BioGRID) [PMID 30833792]; PDCD1 (IntAct/BioGRID) [PMID 28514442, 33961781]; RCC1 (IntAct/BioGRID) [PMID 30833792]; SLC15A1 (IntAct/BioGRID) [PMID 28514442, 33961781].
SLC25A28 interacts with SLC1A5 (IntAct/BioGRID) [PMID 30833792]; SLC2A12 (IntAct/BioGRID) [PMID 28514442, 33961781]; SLC2A9 (BioGRID) [PMID 33961781]; SPTLC1 (IntAct/BioGRID) [PMID 30833792]; UQCRC1 (IntAct/BioGRID) [PMID 30833792]; UQCRC2 (IntAct/BioGRID) [PMID 30833792]; YTHDF2 (IntAct/BioGRID) [PMID 30833792].